Organism: Mus musculus
Source: Gene Ontology annotations
Aspect: biological process
Evidence codes: IDA direct assay; IEA electronic annotation; IMP mutant phenotype; ISO sequence orthology; ISS sequence or structural similarity

Genes annotated directly (8):
- Acd (adrenocortical dysplasia): involved in, IEA; ISO
- Brca2 (breast cancer 2, early onset): involved in, IDA (has input Rad51) PMID:21076401; IEA; ISO
- Nabp2 (nucleic acid binding protein 2): involved in, IEA; ISO
- Pot1a (protection of telomeres 1A): involved in, ISO
- Pot1b (protection of telomeres 1B): involved in, ISO
- Spdya (speedy/RINGO cell cycle regulator family, member A): acts upstream of or within, IMP (has input Cdk2) PMID:28031483
- Tert (telomerase reverse transcriptase): involved in, IEA; ISO
- Zfp827 (zinc finger protein 827): involved in, ISS; ISO

GO term: establishment of protein localization to telomere
The directed movement of a protein to a specific location in the telomeric region of a chromosome.
Identifier: GO:0070200
Synonyms: establishment of protein localisation to telomere; establishment of protein localization to chromosome, telomeric region
Parent terms: is a establishment of protein localization to chromosome
